# kinesin binding

Organism: Saccharomyces cerevisiae S288C
Source: Gene Ontology annotations
Aspect: molecular function
Evidence codes: IDA direct assay

Interacting selectively and non-covalently and stoichiometrically with kinesin, a member of a superfamily of microtubule-based motor proteins that perform force-generating tasks such as organelle transport and chromosome segregation.

Genes annotated directly (1):
- BIK1 (Bik1p): enables, IDA (part of sister chromatid segregation; occurs in kinetochore) PMID:35235370

Identifier: GO:0019894
Parent terms: is a cytoskeletal protein binding
